microRNA set: GO0050815 phosphoserine binding
Species: Homo sapiens
Database: miEAA, miRWalk GO mature

microRNAs (20):
- hsa-miR-1301-3p
- hsa-miR-26a-5p
- hsa-miR-186-5p
- hsa-let-7b-5p
- hsa-miR-100-5p
- hsa-miR-124-3p
- hsa-miR-324-5p
- hsa-miR-30a-3p
- hsa-miR-320a-3p
- hsa-miR-30e-3p
- hsa-miR-149-5p
- hsa-miR-30c-5p
- hsa-miR-30a-5p
- hsa-miR-590-3p
- hsa-miR-877-3p
- hsa-miR-378a-5p
- hsa-miR-484
- hsa-miR-221-3p
- hsa-let-7e-5p
- hsa-miR-92b-3p
